GO term: respiratory burst involved in defense response
Species: Rattus norvegicus
Database: Gene Ontology annotations
Description: A phase of elevated metabolic activity, during which oxygen consumption increases made as part of a defense response ; this leads to the production, by an NADH dependent system, of hydrogen peroxide (H2O2), superoxide anions and hydroxyl radicals.
Identifier: GO:0002679
Parent terms: is a immune effector process; is a respiratory burst; part of defense response
Child terms with annotated genes: respiratory burst involved in inflammatory response (2); respiratory burst after phagocytosis (3)
Aspect: biological process
Evidence codes: ISO sequence orthology

Genes annotated directly (2):
- Mpo (myeloperoxidase): acts upstream of or within, ISO
- Ncf1 (neutrophil cytosolic factor 1): acts upstream of or within, ISO

Further genes annotated to more specific terms (5):
- Prdx2 (peroxiredoxin 2)
- Trem2 (triggering receptor expressed on myeloid cells 2)
- Lipa (lipase A, lysosomal acid type)
- Cybc1 (cytochrome b-245 chaperone 1)
- Selenok (selenoprotein K)
